Gene set: Leukemia
Species: Homo sapiens
Database: Harmonizome dataset CTD Gene-Disease Associations
Description: A cancer that affects the blood or bone marrow characterized by an abnormal proliferation of blood cells.. A progressive, malignant disease of the blood-forming organs, characterized by distorted proliferation and development of leukocytes and their precursors in the blood and bone marrow. Leukemias were originally termed acute or chronic based on life expectancy but now are classified according to cellular maturity. Acute leukemias consist of predominately immature cells; chronic leukemias are composed of more mature cells. (From The Merck Manual, 2006)|A malignant (clonal) hematologic disorder, involving hematopoietic stem cells and characterized by the presence of primitive or atypical myeloid or lymphoid cells in the bone marrow and the blood. Leukemias are classified as acute or chronic based on the degree of cellular differentiation and the predominant cell type present. Leukemia is usually associated with anemia, fever, hemorrhagic episodes, and splenomegaly. Common leukemias include acute myeloid leukemia, chronic myelogenous leukemia, acute lymphoblastic or precursor lymphoblastic leukemia, and chronic lymphocytic leukemia. Treatment is vital to patient survival; untreated, the natural course of acute leukemias is normally measured in weeks or months, while that of chronic leukemias is more often measured in months or years. (Experimental Factor Ontology, EFO_0000565)
Link: http://ctdbase.org/detail.go?type=disease&acc=MESH:D007938
Set type: disease
Association: gene-disease associations by manual literature curation
Measurement: association by literature curation

Genes (1252):
PTPN11, DDIT4, SMPD3, PPP1R13L, NCOA3, ERG, FGF1, FOXM1, JAK2, AQP9, HP, PRAME, GSTO1, SETD2, TOP2A, SPHK1, CFLAR, MGMT, BIRC2, BIRC3, TNFSF10, KMT2A, KMT2E, WT1, GSTM1,
BAD, PTEN, PRKCZ, IL2, ESR1, AR, CCND1, CDKN1A, BCL2, CASP8, CASP3, BAX, BCL2L1, TP53, CASP9, JUN, MYC, TNF, RELA, RB1, CDK1, FAS, ABCB1, XIAP, AKT1,
CYCS, H2AX, CDKN1B, PARP1, TNFRSF10B, PCNA, SOD2, COL1A1, MDM2, PTGS2, ABCC1, CCNE1, BID, CCNB1, MCL1, CDK2, MAPK14, MAPK3, NQO1, ABCG2, IFNG, MAP2K1, NFKB1, MAPK1, IL6,
HMOX1, ABCC2, VEGFA, BIRC5, CASP7, CYP1A1, CCL2, CCNA2, DIABLO, NFKBIA, ERBB2, GADD45A, CDK4, CYP3A4, CDKN2A, GSTP1, COL1A2, VCAM1, FASLG, TGFB1, BAK1, TYMS, CEBPB, NFE2L2, ATF3,
HIF1A, EGFR, IL1B, CTNNB1, DDIT3, CAT, MSH2, RRM2B, IGFBP3, F3, CCND2, SP1, CHEK1, RAD51, ICAM1, BBC3, GSK3B, MAP2K2, DNMT1, GCLC, MMP9, BRCA1, MT1A, BRCA2, PPARG,
MAPK8, NR1I2, CASP2, TNFRSF10A, HSPB1, IGF1, CD44, MAPK9, EGF, CXCL8, TERT, STAT1, IL4, VIM, DFFA, PRKCD, XRCC1, RRM2, CDKN1C, EGR1, STAT3, CCND3, BCL2A1, CYP1A2, GPX3,
CTSL, MT2A, VDR, NOS2, FOS, SGK1, S100A9, CDH1, SERPINB2, BTG2, TP53I3, NBN, ID2, ATM, CDC25C, CASP6, PRC1, FOXO1, HBB, AIFM1, CITED2, UBE2C, HPRT1, GSR, BDNF,
MT1X, IGFBP4, RAF1, ABCC5, HSPA5, DKK1, TH, SLC3A2, SPARC, E2F1, XRCC5, ALB, MKI67, PTGS1, SOD1, ALOX12, CDKN2B, SERPINE1, PMAIP1, GDF15, TLR4, EPHX1, APAF1, GJA1, SQSTM1,
CYBA, ID3, ISG15, SCD, CASP1, CYP3A5, IER3, TXNIP, EIF2A, IGFBP7, PPP1R15A, INSIG1, HSPA1B, KLK3, EIF4EBP1, AKT2, ACTG2, ABL1, GSTT1, MMP2, ACTA2, KIT, S100P, PKP2, SPP1,
NPM1, XRCC6, H1-2, ALAS2, IL1A, GCLM, CD14, ABCC3, LYN, RGS2, TNFAIP3, TNFSF11, OGG1, LDHA, TFAP2A, CYP2E1, IL12B, EDN1, TIMP3, CYP1B1, CTSD, CDKN3, SLC22A5, TNC, UNG,
CCNG2, NR3C1, EPO, CDC25B, MKNK2, THBS1, HRAS, SMAD2, BTG1, BECN1, KAT2B, TOP2B, GADD45B, TAP1, BCL2L11, KEAP1, SLC29A1, LBP, GPX1, KPNA2, CEBPA, NR4A1, KRT8, H3-4, FANCD2,
FASN, MSH6, HSPD1, GSTA1, NOS3, MTOR, TPD52L1, EDNRB, CHEK2, IL1RN, IL10, INHBA, RELB, ACHE, TAGLN, SOCS3, MAP3K1, H2BC5, ELF3, TIMP1, IFNB1, FYN, TOP1, TPM1, CXCR4,
SLC2A1, AKR1B1, SLC2A2, SKP2, PRDX2, KLF6, XPC, RARB, PRNP, BAG1, ANGPT1, RPS6, AHR, GPER1, TNFSF9, FN1, POSTN, CSF2, MYD88, DUSP10, ZMAT3, DCN, MFGE8, NFAT5, TFAP2C,
RRAS, RPS6KB1, RFC3, KRT19, DKK3, FADD, AK4, VLDLR, ALDH2, DOK4, RARA, CP, PHLDA2, ATF5, FZD1, STK17B, ODC1, DUSP1, APOB, RUNX3, GLI1, FHL1, HDAC1, NTRK2, SLC7A11,
MIR22HG, OLR1, WNT5A, FANCI, HMGB2, DHRS2, DUSP4, HSPA1A, IRS1, AKAP12, KDR, DUSP2, CXCL10, ESR2, NRP1, STAT5A, LGALS1, DBN1, DPYD, SRGN, RASSF2, CDH2, SESN1, MAOA, PHLDA1,
RAC2, TP73, PTTG1, IFIT1, KDM4B, BGN, SLC2A3, SLC16A1, FBXO32, WEE1, IKBKB, FKBP5, SRI, VASN, LMNB1, MMP1, ASS1, BMP4, APC, BNIP3L, MPO, FDFT1, PLA2G2A, MMP7, SOX9,
CYP11A1, KRAS, DHFR, EGR2, MDK, G6PD, NFE2L3, IGFBP5, TJP1, CDC25A, SLC20A1, DUSP5, CAV1, CLU, FGF2, UGT1A1, CDK6, PRPH, SLC16A3, SRM, PITPNC1, NFYA, PDGFRB, MMP3, CEBPD,
SNAI2, DNMT3A, CALR, FANCC, SREBF1, TGFBR2, SULF2, HSPH1, BNIP3, RUNX2, HSP90AA1, PDK1, UCHL1, HMGN2, CDKN2C, MT3, NKD2, SLC7A5, SLC5A5, CCL5, S100A8, STMN1, ITGB1, XAF1, CDC20,
GPX2, TFPI2, BUB1B, PLAU, B4GALT1, OSBPL10, ADM, ABCC4, MAP2K3, TNNI3, MIR21, IL4R, ARRDC2, CYLD, CYP19A1, LPL, MAPK10, RBM17, HSF1, GHR, CCNG1, TLR2, PLK2, BCAT1, EIF5A,
CXCL2, LIG1, MMP10, KLHL24, H4C3, PDCD5, BCR, PELI1, PAEP, ENPP2, SIRT1, BIK, KLF4, SLC1A2, IGF2, SRXN1, NBL1, SCPEP1, STX3, IMPDH2, ERCC1, ANXA1, CCNB2, REL, PDE8A,
CDC6, ALDOA, TCF7L2, VCAN, GSTM2, NOX4, ITPR1, GSTA3, LGALS8, TMT1A, CYP2B6, MSMO1, GSTA2, CKM, MCM6, GPRC5A, KDELR3, ST3GAL1, ITGA5, MTHFD2, MCM7, NGF, GGT1, NRIP3, BUB3,
NCKAP1, MAP1LC3B, GLS, GCNT2, HSPA8, CRYAB, DNAJB1, APLP2, SFN, SNAI1, SP4, ITGB2, HMGB1, CD36, PPARA, ALAS1, GAPDH, CDK5, IL12A, PLAUR, CLIP2, PRR3, CASP12, NFKB2, DVL1,
EMP3, ARL6IP5, CTSB, ELK1, EPCAM, APOE, ABCB4, HMGCS1, HNRNPH1, BSG, PPM1D, ATF4, KLK6, RGL1, DOCK4, ACTB, IL1R1, SMAD7, PECAM1, PLCB1, CYP2C9, HOXA5, BORA, NPC2, PCSK5,
RAMP1, STC2, MIF, IGF1R, OXTR, CSRP3, TIMP2, JUND, AP1S2, PBX2, NKAIN1, TMPO, ALDOC, LGALS3, PPIF, RACK1, TNFAIP8, IFITM1, ANGPT2, TIA1, FOSL1, ABCG1, CCL20, PPARGC1A, MMP16,
TCF7, ALDH1A1, XRCC3, PDGFB, CXCL12, THBD, LDHB, BTG3, NFATC1, PLK4, GATA5, PLD3, REV3L, ESPN, GLUL, PKM, ECH1, UROD, NDUFS8, GUSB, PMP22, CSF1, TUBB, LMCD1, IL7,
LEP, PDCD4, BAG3, MAP2K6, GOLGA8A, SMAD3, MET, TRAF1, TNFRSF19, ANXA2, GAP43, STC1, RET, PTCH1, TGFA, HMGA2, TSC2, PKNOX2, RBM34, FAM171A1, MAPKAPK2, ATR, C1QA, FTH1, TGM2,
DHCR24, VAT1L, SERPINB1, KISS1, RGS10, DYNC1H1, BMI1, MAP2K4, SLC6A8, SLC25A4, DOK1, EPB41L2, SNCG, CSTA, RALA, GPR137B, ZFP36L1, ENC1, ITGAM, BCL3, COL11A1, MXD1, TFPI, CYP24A1, ARHGEF3,
CLTC, SRPX, PDE4B, IL24, APOD, PAX6, F2RL1, FOXF2, NR1I3, TCIM, HSPA12A, LIF, GAD1, PRKCI, DLK1, ATP7A, XPA, RBL1, COL3A1, ZNF552, TXNRD1, TSC22D3, FSHB, CRP, ENO3,
CSF1R, MAP3K8, AGT, NFIB, ILF3, PKIG, CSGALNACT1, DAB2, NR1H3, EEF1A2, COX6A2, BSCL2, PFKFB4, LTBR, GAS7, PPM1A, GATA1, ALPL, CDCA3, IL15, FHL2, TTK, NAMPT, CFTR, EZH2,
MOK, TP53I11, SDC2, MDC1, CSF2RB, HACL1, TCF3, RHOQ, PCOLCE, CGREF1, TYROBP, NUPR1, AURKA, EIF2AK3, FEN1, PLAT, IL5, MMP13, EEF2, GOT1, GPX4, IL17RB, SEMA3C, PPP2R2B, SDC1,
FCGR3A, HCFC1R1, AKR1C2, AURKB, PPP3CA, SLC31A1, ETS1, CLDN4, PROM1, CDKN2D, RAD23A, RBBP8, DLC1, MYO5A, CCPG1, F2R, HSD3B1, LCN2, IGFBP1, HGF, CASP4, GSTM3, BIN1, SP3, RIPK2,
PINK1, CA12, FSCN1, INS, KITLG, NR4A2, KDELR1, FLT3LG, BCHE, CTH, PGR, MAD2L1, BMP7, ADA, NASP, NET1, ARPC1B, CPT1A, UGT1A6, CCNF, QKI, RGS20, RIPK1, GLIPR1, CASP10,
STK39, PRKDC, TKT, ACTG1, SOX4, SQLE, HSPB8, EFNA1, DCT, RGS1, BASP1, NAB2, ARHGDIB, UCP2, NUMB, RNF34, MAD1L1, KIFAP3, ADIPOQ, STIP1, AKR1C3, AGR2, STAR, BCL6, LIMS1,
PPARD, MBD4, TRIM2, LSP1, CENPF, AKR1B10, KLF5, WFDC2, CTNNA1, MT1F, EIF4G1, RAD23B, PALLD, CAPN2, MECOM, IFT172, CD86, PSMD12, ANP32A, TP53INP1, LAMC1, EIF4A2, BLM, CD68, TPM3,
ERBB3, DNMT3B, HSPA2, GRIN1, CD40, EPOR, XCL1, ATP6V1A, EIF4A1, POR, SCAMP5, FCHSD2, SMYD3, TCF21, LFNG, GFI1, LHB, PPP1R1B, NPHS1, SMC4, CA2, TUBB2B, COL4A1, TNFRSF11B, TNFSF14,
SEPTIN4, MLPH, SESN2, CLDN1, SAT1, CDH11, HSD11B2, LYZ, OLFML3, KIF15, ASPH, RBP1, FGFR3, GJB1, NUSAP1, SERPINH1, CTSH, PLSCR1, MITF, H1-0, TUBA4A, CDC42, MCM4, PTPRN2, TSPAN4,
CD59, CD38, NQO2, ACKR3, P4HA1, ANXA5, TAFA5, ABCA1, CAMTA2, POLDIP2, ZNF385B, SETDB2, DNAJB4, CD58, UQCRH, RGS17, DNAJB2, RAB23, CIDEB, SMC3, RPL21, CAMK2D, MT1G, RBBP4, LDLR,
NPPB, PIK3CD, PROCR, TRADD, BARD1, DEPP1, SPAG5, ID1, CDC37, CRKL, CCAR1, PRKCA, TPI1, SRC, SFRP2, SHH, POLA1, CYP2D6, SMAGP, CCN1, KIF20A, KIF3A, PMS2, PAPOLA, DUSP3,
ERCC2, KRT5, IRX3, PSRC1, RPS6KA3, DRAM1, TENT5C, CYP26A1, PLK1, CXCL5, MGST1, ATP1A1, TGFB3, LPAR1, CPE, ABCD3, MALAT1, MLH1, PTPRC, NDC80, INPP1, TDRD7, E2F5, IGFBP2, PSAP,
ACADVL, TMC6, CD69, HAS2, HLA-F, NPY, CCN2, GAMT, BMAL1, IL23A, BCAT2, MECP2, CKB, TEK, SLC31A2, RPA3, SPINT2, PLPP2, DCBLD2, JUNB, ME1, STS, HES1, NCOA1, BHLHE40,
GSN, ID4, AXL, KRT17, PPP2CA, TRIP13, ORM1, G0S2, ATIC, ADAM19, PPIC, HS3ST1, TRA2A, CCN4, TUFM, BCL2L12, SULT1A1, HS2ST1, ANKMY2, POU2AF1, RELN, HBP1, CXCL14, RUNX1, TNFRSF1B,
CYP2C19, MGP, OCLN, COL6A1, ALDH1A3, MYBL2, SLPI, HNRNPA2B1, XPO1, DHRS9, HSP90AB1, SERPINB8, IFI6, PSD3, SNCA, B2M, CREB1, RPL6, APP, COL6A3, MTREX, EPB41L1, EFCAB7, CAMP, CYB5R2,
ARHGAP19, ZIC2, POLD4, HMGN3, INA, MACF1, PAX8, XDH, PTPRE, TFF1, PFKP, HMGA1, RRAD, DEFA1, EIF2S1, GSS, PPIA, SHC1, SORBS2, TMEM158, CENPU, ACP3, MYO6, GABARAPL1, ZFP36,
HSPE1, TFRC, PPP1R3C, HAND2, PGK1, TICAM2, CBR1, MELTF, CCDC28B, CHML, KCTD12, SLC12A4, TANK, CABLES1, H1-10, MERTK, BST2, MBP, CISH, BLVRB, GCH1, FGFR1, BGLAP, RASSF1, TYRP1,
FUBP1, SPTLC2, TK1, CCNE2, CD151, SON, SLC67A1, CDC7, TF, CYTH1, WRN, GPC6, COPS5, HOOK1, NIFK, NLRP12, MAP4K2, RBM19, KLHL12, ZEB1, AQP3, RORA, CANX, POU5F1, PTX3,
PGD, CXCL1, OAT, TRIM16, SYNJ2, RECQL4, IL6R, NES, RACGAP1, FABP4, ALAD, BMP2, NRIP1, NREP, SPTBN1, ASPM, RBL2, SULT2A1, NID2, SIAH2, CST6, UBE2B, NPR1, NKX3-1, SKIL,
KCNK1, SULF1, ARRB1, SNX10, PIK3CG, RSRP1, PPP1CB, LCP2, CEMIP, ELF2, SIN3A, CRYBG1, MT1IP, TYMP, PIR, RBP4, IRF1, ITGAL, RGCC, UBE2L6, DFFB, ATP5IF1, MMD, PLPP1, SERTAD1,
GBP1, CHAT, HPCAL1, MVD, COL18A1, MYCN, HEXB, SELL, GBP2, GADD45G, LOX, AKR1C1, VAV1, PRSS35, PTOV1, FAM168A, HOXA13, RBM38, RNF144A, FANCG, MAPK11, PERP, FBLN2, PKDCC, PRKCH,
RANBP1, TRAF4, CTTN, COTL1, CREBBP, VWF, CBR3, NEFM, TCF4, MYB, CES2, SELP, ZNF189, MTURN, EIF4G2, TGFBR3, MTHFD1, GOLGA8B, RHOU, TUBB3, DGAT2, IL13, GFAP, ZFPM2, MFNG,
FBXO3, CD79A, KANK4, RALB, ANKH, FERMT1, STYX, COL2A1, HBEGF, KIF2C, FBP1, MPG, ITGA3, DSC2, MXI1, GREM1, CAMK2N1, SOX11, E2F3, PTPRK, CLDN7, F2, TFAM, CFB, S100A10,
NME1, GSTA4
